photoreceptor cell morphogenesis
Drosophila melanogaster, Gene Ontology annotations

The process in which the structures of a photoreceptor cell are generated and organized. This process occurs while the initially relatively unspecialized cell is acquiring the specialized features of a photoreceptor cell, a sensory cell that reacts to the presence of light. An example of this is found in Drosophila melanogaster.

Identifier: GO:0008594
Parent terms: is a cell morphogenesis involved in neuron differentiation; part of photoreceptor cell development
Child terms with annotated genes: rhabdomere morphogenesis (5)
Aspect: biological process
Evidence codes: IGI genetic interaction; IMP mutant phenotype

Genes annotated directly (12):
- baz (bazooka): involved in, IMP PMID:21253601
- ben (bendless): involved in, IMP PMID:8394720
- Bsg (Basigin): involved in, IMP PMID:19782733
- cnn (centrosomin): involved in, IMP PMID:21253601
- Lar (Leukocyte-antigen-related-like): involved in, IMP PMID:16864797
- Liprin-alpha (Liprin-alpha): involved in, IMP PMID:16864797
- msn (misshapen): involved in, IMP PMID:9047354
- ninaE (neither inactivation nor afterpotential E): involved in, IMP PMID:9245510
- Patj (patj): involved in, IMP PMID:16518799; IMP PMID:22791898
- peb (pebbled): involved in, IMP PMID:11959832
- Ras85D (Ras oncogene at 85D): involved in, IMP PMID:21858158
- sens (senseless): involved in, IGI with ro PMID:11709152; IMP PMID:11709152

Further genes annotated to more specific terms (5):
crb, Ire1, ninaG, oc, tau
